PPIP5K2 (Homo sapiens): relations recorded in curated interaction databases

PPIP5K2 interacts with AAK1 (IntAct/BioGRID) [PMID 27173435]; AHNAK (IntAct/BioGRID) [PMID 27173435]; ANKRD28 (BioGRID) [PMID 35271311]; ARFGAP3 (IntAct/BioGRID) [PMID 27173435]; BAG2 (BioGRID) [PMID 33961781]; BICD2 (BioGRID) [PMID 28718761]; CAPN2 (BioGRID) [PMID 33961781]; CCDC88A (IntAct/BioGRID) [PMID 27173435]; CELA3A (IntAct/BioGRID) [PMID 28514442, 33961781]; CEP192 (BioGRID) [PMID 35831314]; CETN1 (IntAct/BioGRID) [PMID 28514442, 33961781]; COPA (BioGRID) [PMID 35271311]; COPB2 (BioGRID) [PMID 35271311]; COPE (BioGRID) [PMID 35271311]; DEF8 (IntAct/BioGRID) [PMID 28514442, 33961781]; DNMBP (IntAct/BioGRID) [PMID 32203420]; DUSP16 (BioGRID) [PMID 33961781]; EEA1 (IntAct/BioGRID) [PMID 29568061]; EGLN3 (BioGRID) [PMID 26972000]; EYA4 (IntAct/BioGRID) [PMID 27173435]; HNF4A (BIND) [PMID 14988562]; HNRNPA2B1 (IntAct/BioGRID) [PMID 30021884]; HSPA1A (BioGRID) [PMID 33961781]; HSPA1B (BioGRID) [PMID 33961781]; HSPA7 (BioGRID) [PMID 33961781].
PPIP5K2 interacts with IL17RA (IntAct/BioGRID) [PMID 28514442]; IL3RA (BioGRID) [PMID 33961781]; LUZP1 (IntAct/BioGRID) [PMID 27173435]; MAD2L1 (BioGRID) [PMID 33961781]; MANF (IntAct/BioGRID) [PMID 30021884]; MAPT (IntAct) [PMID 35063084]; MYC (IntAct) [PMID 21150319]; NR2C2 (BioGRID) [PMID 30463901]; NTRK1 (BioGRID) [PMID 25921289]; NUP88 (IntAct/BioGRID) [PMID 27173435, 35271311]; PIAS4 (BioGRID) [PMID 33961781]; PLEC (IntAct/BioGRID) [PMID 27173435]; POU2F1 (IntAct/BioGRID) [PMID 32296183]; POU6F2 (IntAct/BioGRID) [PMID 32296183]; PTGES3 (BioGRID) [PMID 33961781]; SEC24B (IntAct/BioGRID) [PMID 27173435]; SFN (IntAct) [PMID 36931259]; SMARCC1 (IntAct/BioGRID) [PMID 32296183]; SNCA (BioGRID) [PMID 36634849]; SPANXN2 (BioGRID) [PMID 33961781]; THOC7 (BioGRID) [PMID 22939629]; TRIM67 (BioGRID) [PMID 36215168]; UBE2D2 (IntAct/BioGRID) [PMID 27173435]; URGCP (IntAct/BioGRID) [PMID 27173435]; VAC14 (BioGRID) [PMID 22939629].
PPIP5K2 interacts with VIRMA (BioGRID) [PMID 29507755]; WDR6 (BioGRID) [PMID 22939629]; WDR74 (BioGRID) [PMID 22939629]; YWHAB (IntAct/BioGRID) [PMID 28514442, 33961781]; YWHAE (IntAct) [PMID 36931259]; YWHAG (IntAct/BioGRID) [PMID 28514442, 33961781]; YWHAH (IntAct/BioGRID) [PMID 28514442, 33961781]; YWHAQ (IntAct/BioGRID) [PMID 28514442, 33961781]; YWHAZ (BioGRID) [PMID 35271311]; ZBTB8B (BioGRID) [PMID 22939629]; ZC3H15 (BioGRID) [PMID 22939629].